# pm6VR

Organism: Caenorhabditis elegans
Source: Alliance of Genome Resources curated wild-type expression

Pharyngeal muscle cell

Genes expressed here (3):
- efn-2 (Ephrin RBD domain-containing protein): (Nematoda Life Stage, in situ reporter) PMID:23979582
- nlp-8 (SFDRMGGTEFGLM): (Nematoda Life Stage, in situ reporter) PMID:11717458
- pnc-1 (nicotinamidase): (Nematoda Life Stage, in situ reporter) PMID:24753121

Identifier: WBbt:0004306
Parent terms: is a pm6
